Relations of Homo sapiens DTNBP1 in curated interaction databases, through Pathway Commons

DTNBP1 interacts with ABI1 (IntAct/BioGRID) [PMID 26186194, 28514442, 33961781]; ABI3 (IntAct/BioGRID/HPRD) [PMID 16189514]; AKAP6 (IntAct/BioGRID) [PMID 17043677]; AKNAD1 (IntAct/BioGRID) [PMID 28514442, 33961781]; ALMS1 (BioGRID) [PMID 26186194]; ANGPT4 (BioGRID) [PMID 33961781]; AP3B1 (IntAct/BioGRID) [PMID 26186194, 28514442, 33961781]; AP3B2 (IntAct/BioGRID) [PMID 26186194, 28514442, 33961781]; AP3D1 (IntAct/BioGRID) [PMID 26186194, 28514442, 33961781]; AP3M1 (IntAct/BioGRID) [PMID 26186194, 28514442, 33961781]; AP3S1 (IntAct/BioGRID) [PMID 26186194, 28514442, 33961781]; AP3S2 (BioGRID) [PMID 26186194]; ARFGEF2 (BioGRID) [PMID 26186194]; ARFIP2 (IntAct/BioGRID/HPRD) [PMID 16189514]; ASPM (IntAct/BioGRID) [PMID 26186194, 28514442, 33961781]; ATP6V1H (IntAct) [PMID 27107014]; ATP7A (IntAct) [PMID 26199316]; BBLN (IntAct/BioGRID) [PMID 26186194, 28514442]; BCAS4 (IntAct/BioGRID) [PMID 26186194, 28514442, 33961781]; BICRAL (IntAct/BioGRID) [PMID 17043677]; BLOC1S1 (IntAct/BioGRID/HPRD) [PMID 15102850, 22203680, 26186194, 28514442, 33961781]; BLOC1S2 (IntAct/BioGRID/HPRD) [PMID 12191018, 15102850, 22203680, 26186194, 28514442, 33961781]; BLOC1S3 (IntAct/BioGRID/HPRD) [PMID 12191018, 15102850, 22203680, 26186194, 28514442, 33961781]; BLOC1S4 (IntAct/BioGRID/HPRD) [PMID 12191018, 22203680, 26186194, 28514442, 33961781]; BLOC1S5 (BIND/IntAct/BioGRID/HPRD) [PMID 12191018, 15102850, 16448387, 22203680, 26186194, 28514442 and 1 more].
DTNBP1 interacts with BLOC1S6 (BIND/IntAct/BioGRID/HPRD) [PMID 12191018, 15102850, 16448387, 22203680, 26186194, 28514442 and 2 more]; BORCS6 (IntAct/BioGRID) [PMID 26186194, 28514442, 33961781, 34079125]; BORCS8 (IntAct/BioGRID) [PMID 26186194, 28514442, 33961781]; BRCA2 (BioGRID) [PMID 26186194]; BRF1 (IntAct/BioGRID) [PMID 17043677]; BRK1 (IntAct/BioGRID) [PMID 25416956, 26186194, 28514442, 33961781]; CCDC146 (IntAct/BioGRID) [PMID 25416956]; CCDC22 (BioGRID) [PMID 26186194, 33961781]; CCHCR1 (IntAct/BioGRID) [PMID 25416956, 26186194, 28514442, 33961781]; CCNA2 (IntAct/BioGRID) [PMID 17043677]; CCND1 (BioGRID) [PMID 27130439]; CCND2 (BioGRID) [PMID 27130439]; CCND3 (IntAct/BioGRID/HPRD) [PMID 16189514, 27130439]; CDK5RAP2 (BioGRID) [PMID 26186194]; CEP290 (IntAct/BioGRID) [PMID 26186194, 28514442, 33961781]; CETN3 (IntAct/BioGRID) [PMID 26186194, 28514442]; CMYA5 (HPRD) [PMID 14688250]; COG5 (IntAct/BioGRID) [PMID 26186194, 28514442, 33961781]; COG6 (IntAct/BioGRID) [PMID 26186194, 28514442, 33961781]; COG7 (IntAct/BioGRID) [PMID 26186194, 28514442, 33961781]; COPE (BioGRID) [PMID 26344197]; COPZ1 (BioGRID) [PMID 26344197]; CYFIP1 (IntAct/BioGRID) [PMID 26186194, 28514442]; CYFIP2 (IntAct/BioGRID) [PMID 26186194, 28514442, 33961781]; DCAF1 (BioGRID) [PMID 26186194].
DTNBP1 interacts with DCTN1 (BioGRID) [PMID 17043677]; DGCR6L (IntAct/BioGRID/HPRD) [PMID 16189514]; DRC12 (IntAct/BioGRID) [PMID 25416956]; DSG4 (BioGRID) [PMID 33961781]; DST (BioGRID) [PMID 17043677]; DTNA (IntAct/BioGRID/HPRD) [PMID 11316798, 16448387, 26186194, 28514442, 33961781]; DTNB (IntAct/BioGRID/HPRD) [PMID 11316798, 16448387, 25416956]; DUSP14 (BioGRID) [PMID 33961781]; EIF1AX (BioGRID) [PMID 33961781]; EIPR1 (IntAct/BioGRID) [PMID 26186194, 28514442, 33961781]; ELOVL7 (IntAct/BioGRID) [PMID 25416956]; ENTR1 (IntAct/BioGRID) [PMID 26186194, 28514442, 33961781]; EXOC1 (IntAct/BioGRID) [PMID 26186194, 28514442, 33961781]; EXOC3 (IntAct/BioGRID) [PMID 26186194, 28514442, 33961781]; EXOC4 (IntAct/BioGRID) [PMID 17043677, 26186194, 28514442, 33961781]; EXOC5 (IntAct/BioGRID) [PMID 26186194, 28514442, 33961781]; EXOC6 (IntAct/BioGRID) [PMID 26186194, 28514442, 33961781]; EXOC6B (IntAct/BioGRID) [PMID 26186194, 28514442, 33961781]; EXOC7 (IntAct/BioGRID) [PMID 17043677, 26186194, 28514442, 33961781]; FAM83H (BioGRID) [PMID 26186194]; FAS (BioGRID) [PMID 34917906]; GGA1 (IntAct/BioGRID) [PMID 28514442, 33961781]; HAUS1 (IntAct/BioGRID) [PMID 25416956]; HEPHL1 (BioGRID) [PMID 33961781]; IFT20 (IntAct/BioGRID) [PMID 25416956, 27173435].
DTNBP1 interacts with IPO5 (IntAct/BioGRID) [PMID 17043677]; IQGAP2 (BioGRID) [PMID 26186194, 33961781]; KALRN (BioGRID) [PMID 17043677]; KANSL1 (IntAct/BioGRID) [PMID 25416956]; KIAA0408 (IntAct/BioGRID) [PMID 17043677]; KIF3A (IntAct/BioGRID) [PMID 26186194, 28514442, 33961781]; KIF5A (IntAct/BioGRID) [PMID 26186194, 28514442, 33961781]; KIF5B (IntAct/BioGRID) [PMID 26186194, 28514442]; KIFC3 (IntAct/BioGRID) [PMID 25416956]; KLC1 (IntAct/BioGRID) [PMID 26186194, 28514442]; KLC2 (IntAct/BioGRID) [PMID 26186194, 28514442, 33961781]; KLC3 (BioGRID) [PMID 33961781]; KRT27 (BioGRID) [PMID 33961781]; KRT75 (IntAct/BioGRID) [PMID 32296183]; KTN1 (IntAct/BioGRID) [PMID 26186194, 28514442, 33961781]; KXD1 (IntAct/BioGRID) [PMID 26186194, 28514442, 33961781]; LAMC2 (IntAct/BioGRID) [PMID 26186194, 28514442, 33961781]; LAMTOR1 (BioGRID) [PMID 34079125]; LRRC15 (BioGRID) [PMID 33961781]; LYG2 (BioGRID) [PMID 33961781]; MACF1 (IntAct/BioGRID) [PMID 17043677]; MKRN2 (BioGRID) [PMID 32460013]; MYO5A (IntAct/BioGRID) [PMID 26186194, 28514442, 33961781]; MYO5C (IntAct/BioGRID) [PMID 26186194, 28514442, 33961781]; NAV1 (IntAct/BioGRID) [PMID 26186194, 28514442, 33961781].
DTNBP1 interacts with NBEA (IntAct/BioGRID) [PMID 17043677]; NCK1 (IntAct) [PMID 17474147]; NCKAP1 (IntAct/BioGRID) [PMID 26186194, 28514442, 33961781]; NDN (IntAct/BioGRID) [PMID 21502952, 24722188, 26871637]; NECAB2 (IntAct/BioGRID) [PMID 32296183]; NHSL2 (IntAct/BioGRID) [PMID 26186194, 28514442, 33961781]; NUF2 (BioGRID) [PMID 17043677]; OIP5 (IntAct/BioGRID) [PMID 32296183]; OSBPL9 (IntAct/BioGRID) [PMID 19615732]; P4HA3 (IntAct/BioGRID) [PMID 25416956]; PCNT (BioGRID) [PMID 26186194]; PIK3R1 (IntAct) [PMID 17474147]; PLCG1 (IntAct) [PMID 17474147]; PPP2CA (BioGRID) [PMID 33961781]; PRKN (BioGRID) [PMID 35256949]; PSME3 (IntAct/BioGRID) [PMID 17043677]; PTPRM (IntAct/BioGRID) [PMID 27880917]; PWP2 (BioGRID) [PMID 33961781]; RAB11A (IntAct/BioGRID) [PMID 17043677]; RBSN (IntAct/BioGRID) [PMID 17043677]; RNF151 (BioGRID) [PMID 17577571]; SDCBP (IntAct/BioGRID) [PMID 25416956]; SELENBP1 (BioGRID) [PMID 33961781]; SFR1 (IntAct/BioGRID) [PMID 17043677]; SHFL (IntAct/BioGRID) [PMID 25416956].
DTNBP1 interacts with SLC25A16 (BioGRID) [PMID 26186194]; SNAPIN (BIND/IntAct/BioGRID/HPRD) [PMID 12191018, 15102850, 16448387, 22203680, 23414517, 26186194 and 4 more]; SNTB2 (IntAct/BioGRID) [PMID 26186194, 28514442]; SNX7 (IntAct/BioGRID) [PMID 26186194, 28514442, 33961781]; SPAG5 (IntAct/BioGRID) [PMID 26186194, 28514442]; SRGAP3 (BioGRID) [PMID 17043677]; SSC5D (IntAct/BioGRID) [PMID 25416956]; STX5 (IntAct/BioGRID) [PMID 26186194, 28514442]; STX8 (IntAct/BioGRID) [PMID 26186194, 28514442, 33961781]; SYBU (IntAct/BioGRID) [PMID 17043677, 26186194, 28514442, 33961781]; SYNE1 (BioGRID) [PMID 17043677]; SYNE2 (BioGRID) [PMID 17043677]; TACC1 (IntAct/BioGRID) [PMID 26186194, 28514442, 33961781]; TEX35 (IntAct/BioGRID) [PMID 26186194, 28514442, 33961781]; TNKS (IntAct/BioGRID) [PMID 35044719]; TRAF3IP1 (IntAct/BioGRID) [PMID 17043677, 27173435]; TRAF7 (IntAct/BioGRID) [PMID 26186194, 28514442, 33961781]; TRAK2 (IntAct/BioGRID) [PMID 28514442]; TRIM2 (BioGRID) [PMID 17043677]; TRIM24 (BioGRID) [PMID 28465353]; TRIM27 (IntAct/BioGRID) [PMID 25416956]; TRIM32 (IntAct/BioGRID) [PMID 19349376, 26186194, 28514442, 33961781]; TRIM69 (IntAct/BioGRID) [PMID 28514442, 33961781]; TRIM74 (IntAct/BioGRID) [PMID 26186194, 28514442, 33961781]; TRIM9 (BioGRID) [PMID 17043677].
DTNBP1 interacts with TRIML2 (IntAct/BioGRID) [PMID 28514442]; TSKS (IntAct/BioGRID) [PMID 28514442, 33961781]; TTC27 (BioGRID) [PMID 33961781]; TXLNB (IntAct/BioGRID) [PMID 25416956, 26186194, 28514442, 33961781]; VAMP8 (IntAct/BioGRID) [PMID 26186194, 28514442, 33961781]; VPS50 (IntAct/BioGRID) [PMID 26186194, 28514442, 33961781]; VPS51 (IntAct/BioGRID) [PMID 26186194, 28514442, 33961781]; VPS53 (IntAct/BioGRID) [PMID 26186194, 28514442, 33961781]; VRK2 (BioGRID) [PMID 30062698]; VSIG8 (BioGRID) [PMID 33961781]; VTI1B (IntAct/BioGRID) [PMID 26186194, 28514442, 33961781]; WASHC3 (IntAct/BioGRID) [PMID 25416956, 28514442]; WHAMMP3 (BioGRID) [PMID 33961781]; XPO1 (BioGRID) [PMID 26673895]; ZNF490 (IntAct/BioGRID) [PMID 17043677].
DTNBP1 is in a complex with AP3B1 (CORUM) [PMID 16837549]; AP3B2 (CORUM) [PMID 16837549]; AP3D1 (CORUM) [PMID 16837549]; AP3M1 (CORUM) [PMID 16837549]; AP3M2 (CORUM) [PMID 16837549]; AP3S1 (CORUM) [PMID 16837549]; AP3S2 (CORUM) [PMID 16837549]; BLOC1S1 (IntAct/CORUM) [PMID 14681455, 15102850, 16837549, 22203680]; BLOC1S2 (IntAct/CORUM) [PMID 14681455, 15102850, 16837549, 22203680]; BLOC1S3 (IntAct/CORUM) [PMID 14681455, 15102850, 16837549, 22203680]; BLOC1S4 (IntAct/CORUM) [PMID 14681455, 15102850, 16837549, 22203680]; BLOC1S5 (IntAct/CORUM) [PMID 14681455, 15102850, 16837549, 22203680]; BLOC1S6 (IntAct/CORUM) [PMID 14681455, 15102850, 16837549, 22203680]; HDAC3 (CORUM) [PMID 25196196]; HPS3 (CORUM) [PMID 16837549]; HPS5 (CORUM) [PMID 16837549]; HPS6 (CORUM) [PMID 16837549]; PRKDC (CORUM) [PMID 19142223]; SNAPIN (IntAct/CORUM) [PMID 14681455, 15102850, 16837549, 22203680]; TRIM32 (CORUM) [PMID 19349376]; XRCC5 (CORUM) [PMID 19142223]; XRCC6 (CORUM) [PMID 19142223].